Relations of Homo sapiens PDE1B in curated interaction databases, through Pathway Commons

PDE1B interacts with PDE1C (IntAct/BioGRID) [PMID 28514442, 33961781]; POT1 (IntAct/BioGRID) [PMID 21044950]; RIGI (BioGRID) [PMID 32513696]; UBE3A (IntAct/BioGRID) [PMID 21900206].